Organism: Mus musculus
Source: MSigDB 2026.2.Mm, GO biological process

Members (242):
Ada, Adcy1, Adcy10, Adcy2, Adcy3, Adcy4, Adcy5, Adcy6, Adcy7, Adcy8, Adcy9, Adcyap1, Adcyap1r1, Adk, Adora2b, Adsl, Adss1, Adss2, Afmid, Ak1, Ak2, Ak3, Ak4, Ak9, Aldoa,
Ampd1, Ampd2, Ampd3, Antkmt, Aprt, Aspdh, Atg5lrt, Atic, Atp5f1a, Atp5f1b, Atp5f1c, Atp5f1d, Atp5f1e, Atp5if1, Atp5mc1, Atp5mc2, Atp5mc3, Atp5me, Atp5mf, Atp5mg, Atp5pb, Atp5pd, Atp5pf, Atp5po, Atpsckmt,
Bcl2l1, Bcl2l13, Cad, Cartpt, Cda, Cdadc1, Cmpk1, Cmpk2, Cox11, Cox6b2, Ctps1, Ctps2, Dck, Dctd, Dguok, Dhodh, Dnajc30, Dtymk, Dut, Ednrb, Eno1, Entpd1, Fam210b, Fam3a, Flad1,
G6pdx, Gars1, Gart, Gmpr, Gmpr2, Gmps, Guca1a, Gucy1a1, Gucy1a2, Gucy1b1, Gucy1b2, Gucy2c, Gucy2d, Gucy2e, Gucy2f, Gucy2g, Guk1, Haao, Hnf1a, Hpca, Hprt1, Idh2, Ido1, Ido2, Il4,
Impdh1, Impdh2, Kars1, Kmo, Kynu, Ldhc, Ldhd, Letmd1, Lipa, Map2k1, Mapk1, mt-Atp6, mt-Atp8, mt-Nd1, mt-Nd2, mt-Nd3, mt-Nd4, mt-Nd4l, mt-Nd5, mt-Nd6, Mthfd1, Myc, Nadk, Nadsyn1, Nampt,
Naprt, Ndufa1, Ndufa10, Ndufa11, Ndufa12, Ndufa13, Ndufa2, Ndufa3, Ndufa5, Ndufa6, Ndufa7, Ndufa8, Ndufa9, Ndufab1, Ndufb1, Ndufb10, Ndufb11, Ndufb2, Ndufb3, Ndufb4, Ndufb5, Ndufb6, Ndufb7, Ndufb8, Ndufb9,
Ndufc1, Ndufc2, Ndufs1, Ndufs2, Ndufs3, Ndufs4, Ndufs5, Ndufs6, Ndufs7, Ndufs8, Ndufv1, Ndufv2, Ndufv3, Nme1, Nme2, Nme3, Nme4, Nme5, Nme6, Nme7, Nme9, Nmnat1, Nmnat2, Nmnat3, Nmrk1,
Nmrk2, Nppa, Nppb, Nppc, Npr1, Npr2, Npr3, Ntsr1, Nudt2, Oas1a, Oasl2, Ostn, Paics, Papss1, Papss2, Parp1, Pfas, Pid1, Pnp, Pnp2, Ppara, Ppat, Prkn, Prps1, Prps1l1,
Prps1l3, Prps2, Prpsap1, Prpsap2, Ptger2, Ptger3, Ptger4, Pth2, Qprt, Rd3, Rfk, Rrm1, Rrm2, Rrm2b, Sdha, Sdhb, Sdhc, Sdhd, Shmt1, Slc25a12, Slc25a13, Slc25a51, Slc4a7, Sphk2, Stat3,
Stoml2, Tafazzin, Tbpl1, Tgfb1, Tk1, Tk2, Tmsb4x, Trem2, Tyms, Uck1, Uck2, Uckl1, Umps, Upp1, Upp2, Uprt, Vcp

Set: GOBP_NUCLEOTIDE_BIOSYNTHETIC_PROCESS
nucleotide biosynthetic process
Exact source: GO:0009165
